Organism: Homo sapiens
Source: Harmonizome dataset GO Biological Process Annotations 2015
Set type: biological process

Genes (3232):
MBTD1, MAK, OTX1, KDM7A, IRF3, HSF2, TP53INP1, AEBP2, ESX1, RHEBL1, SPHK1, RNF187, DEK, ELF2, TRAF3, VOPP1, IRF5, ZNF883, NR0B2, CSDC2, RREB1, HRAS, CEP290, FOXP2, SERTAD2,
BTRC, HINT1, ZXDC, KLF5, SHOX2, BMP3, EAF1, PRDM16, ZNF57, ZSCAN2, YBX2, RUVBL1, ZNF526, SMARCA5, THOC5, HMG20B, KMT2A, ZNF614, RECQL5, KIT, ZNF277, OTP, FNIP1, PKIA, IRF7,
PRDM4, ANP32A, SIX4, SMARCAL1, SOX30, NR2C2, NRL, CSNK2A2, IRF6, ZNF410, TRIM28, TLE4, ISL1, MAP3K7, FLCN, E2F5, RPS6KA4, SENP2, MIDEAS, CNOT2, PELI1, RBMX, RBM15B, UHRF1, PHF20,
ELK4, EBF3, TTF1, RING1, ATXN1L, BATF2, ZNF776, FOXF1, ZNF800, NUPR1, FHL2, OVOL2, SIX6, POLR3F, PURB, HOXC11, PLAG1, IRF2BP1, DLL1, DMRTB1, FOXN2, CAMK2D, FOXD4L6, CTNNBIP1, TAGLN3,
BCL7A, PSMA6, RNF10, HNF1B, EGLN2, ERN1, CIC, CSRNP1, ARID4A, CRTC2, POU6F1, NKX2-4, RRM2, PDX1, PHIP, FZD5, ZNF502, ZBTB43, ZSCAN25, INO80B, OTULIN, MCRS1, WWC2, ZKSCAN8, STRN3,
ZBTB37, CARF, ZNF81, DNMT3B, CCDC85B, HAT1, CARD11, DEDD2, HBP1, ZNF707, SUB1, DDX39B, ZNF628, CNOT8, CRIPTO, RAX, MEIS2, HOXA9, RARB, WNT1, VSX1, TSC22D1, ADNP, ZNF217, STK16,
ZNF433, ZNF260, MED13L, ZNF618, SOX2, SETD1A, ZNF302, ZFP14, TADA2B, C1D, MSGN1, RCOR3, HOXB1, COMMD2, MED30, ZNF165, ZSCAN16, RPS3, ESRRG, IRAK3, E2F4, BMAL2, FOXP3, SQSTM1, TAF1D,
ZNF418, ZNF549, ELL, TFCP2L1, GTF2H1, TLX2, ATF1, CDK11B, ZNF501, CALCA, ZNF69, BRD7, PIK3R2, HIVEP1, CHTOP, ZBTB44, HOXC12, PFN1, MAPK3, BAZ2A, SNAPC1, NR1I3, SIX5, ERCC2, ZNF700,
ZNF280A, IRF2, TXNIP, ZNF627, DCANP1, NELFCD, ZBTB22, ZNF593, NEUROD6, PHF12, MEOX2, ZC3H8, USP9X, ZBTB34, HES7, NCOR1, SKOR2, ATRX, ELP4, ZNF426, SEC14L2, NOL11, CXXC1, ZNF709, CRTC3,
INO80C, JAK3, MNX1, NFAM1, CREB3L2, RB1, HLX, TRIAP1, ACVRL1, ZNF544, ANKRD2, ZNF597, ZSCAN10, ONECUT1, GPS2, RSF1, DNTTIP1, CTR9, E4F1, ZNF99, WT1, ARX, ZNF730, SERPINF2, SCYL1,
PRDX3, ZNF500, TAL2, PIM2, ZNF43, YAP1, TXK, CCNE1, NR5A1, MED1, PTPRK, ZZZ3, CRX, MYT1, LEFTY1, RCAN1, TBX10, PRKCI, BNC2, MYC, CHD7, DKK1, ATP8B1, HDAC11, TRIP4,
ZSCAN21, F2RL1, ZNF157, OR7D2, ZNF705A, VAX1, MYOG, POLR3G, NEDD8, ETV3, CHRD, ASCL2, CCNQ, CIDEC, CIDEA, MAMLD1, CER1, KANK1, PSMC5, DMRTA2, STRAP, NR2E3, ZSCAN9, HSF1, EGLN3,
ZNF763, CDC45, MTERF4, RNF111, JMJD6, ZNF2, ANKRD42, TAF9B, CEBPZ, TAF1, KAT8, CNOT11, USP15, JARID2, DACT1, OPRD1, ZKSCAN3, ZBTB4, XCL1, CDK7, MRPL12, KAT6B, SMARCB1, SCX, EZH1,
RAI1, MECP2, ZNF845, YY1, WTIP, ATOH1, ZNF799, TTC5, MUSK, BRDT, ZNF341, HDGFL1, POLA1, AHCTF1, AICDA, ZNF583, FGF1, BCL9, ZIM3, ETV5, ZNF536, ZFPM2, ZNF181, RFX1, COMMD5,
SNW1, UTP4, HDAC4, ZFPM1, ZNF484, VENTX, SOX12, KHDRBS1, NCOA4, PTH, ZNF483, LMX1B, BANP, ZBTB8A, ZNF443, CUX1, DPPA4, NFX1, SMARCA1, SF1, FIGLA, ZFP2, NKX3-2, BHLHE40, SMARCD2,
SP100, ZNF790, ZNF688, ZBTB26, LZTR1, MED12L, FGF23, OVOL3, SCAND3, SOX10, RFXAP, TLE5, BBX, TCFL5, KLF3, ZNF436, PLAGL2, ZNF732, GATAD1, POU3F3, UBE2D3, MORF4L1, JDP2, OLIG1, ZNF284,
ZBED6, PRDM13, LHX8, CRYM, SCAP, ZFP42, SIM2, ECM1, NFE2L2, NRIP2, CELA1, ZNF248, TFEB, KRAS, S1PR1, GDF1, INSIG2, NR3C2, AGO1, AXIN1, DNM2, ATXN3, GTF2A2, ZNF570, NCOR2,
RBPJL, TBX20, CBX2, DDIT3, NR1H2, RHOH, CAMK1D, NAT14, SMARCC1, ZNF548, PICALM, SCRT1, FBXW11, ARID2, PRAMEF22, SS18L1, ZNF142, NLK, EHMT1, SLA2, ZNF8, ZNF331, TCEAL4, DENND4A, AATF,
IGSF1, TCEAL2, KLF2, PRAMEF1, ARMCX3, NAB1, PRMT1, PRKAA1, UBE3A, ASXL2, CITED2, ZNF229, ZNF48, TSHZ1, DBX2, ZNF675, IRX6, MAFK, GTF2IRD1, ZNF396, PHOX2A, ZNF354B, HNRNPD, ZNF528, PEG3,
SSX5, PID1, ACVR1, NRF1, ELP5, TET1, ZNF317, MYO6, ZNF578, TTF2, LCORL, ILF3, GABPB2, POU2AF1, BMAL1, PRPF6, PARP10, WNT4, ZNF282, ZNF189, CSDE1, ZNF160, TOX3, MAFF, CGA,
POLR2A, DLX4, ZNF10, MLLT3, KRABD4, MBD1, ZNF415, CNOT3, ZNF208, ZNF737, ZNF71, HOXC9, CDC5L, RUNX1, TRIM29, DNAJB5, CBX3, ZNF200, CLOCK, RIPK2, DNAJA3, INSIG1, LEO1, ZNF607, MAML2,
SYK, TAF6, RUNX1T1, ZBTB45, CTBP1, WWOX, ZNF713, ZFX, GFI1, EVX2, HOXB13, SSRP1, PIDD1, ELOC, YEATS2, AMH, NFKBIA, ZNF468, SPZ1, NFE2L3, NFIA, SP140L, SOX14, ELOA2, LHX9,
ZNF300, KDM4A, ZNF550, UCP1, EIF2AK3, PADI2, LPIN1, SCMH1, MESP1, RIPPLY3, TRIM21, NGF, ZNF729, PTEN, ZNF503, CHUK, RIPK3, CREBZF, WDTC1, LPIN2, ZNF83, ZNF354C, BIRC5, PHF14, ZNF438,
HNRNPAB, PRAME, AFF1, MORF4L2, ZIM2, CCAR2, LHX4, ICE2, RFX7, ZKSCAN7, HMGN1, ZNF610, MAPK7, NFE2L1, CPEB3, CHEK2, HDAC1, ZNF311, MEIS1, PDE8A, RBBP5, HACE1, MED19, ATF6, USP3,
GLIS3, EDRF1, ESF1, ASXL3, CHMP1A, RAMP3, PRDM5, GDF7, ADIRF, TCF7L2, SOD2, UFL1, ZBTB10, PSPC1, ZNF540, CHURC1-FNTB, ZBTB38, BMPR1A, TGFB1, ZNF35, ZBTB49, LHX5, L3MBTL2, TSG101, ALYREF,
ZNF639, GMEB1, TLR4, EGR1, PKIG, KHDRBS3, MTPN, HIF3A, PRKCH, ABLIM3, OSR1, ZNF766, PKNOX1, SFRP4, TLR9, ZNF793, TNFSF11, ANKAR, PRNP, PRDX5, PKD1, MAPK8IP1, TAF13, CBFB, GTF2IRD2,
BRD8, HGF, ZNF625, ZNF77, CDK5RAP3, HTATIP2, SOHLH1, ZFHX4, PRDM8, ZNF749, DICER1, HIRA, ZNF432, ALX3, IRAK1, HELLS, ZNF629, PAK6, MIER1, CAV1, BMP15, TLE3, TFB2M, RBFOX2, ZFP62,
RPRD1B, FOXK1, SPEN, TRIP6, FOXJ1, RFX2, HMX1, PIM1, CHD9, CAT, VAV1, RNF14, GALR2, PER3, BTK, HOXA11, PPP1R8, RPAP2, HCFC1, ALX4, NFYC, EID1, IL23A, ABT1, HDAC3,
ZNF202, CREBL2, FOS, POU2F2, KLF11, ZNF257, UBA52, TFCP2, ROR2, HESX1, ZNF354A, MTA3, ZMYND8, DNTTIP2, ATF7, ABCA2, SUFU, USP16, HNF4A, SNX6, BCL6, PAX5, SRY, MESP2, UBR2,
ZNF746, SORBS3, SCML4, ZNF782, MXI1, NOS1, THRAP3, SOX15, ZNF316, ZBTB46, SAFB, SPDEF, SMURF2, MPHOSPH8, MAPK8, HCFC2, GCG, HEY1, TRIM22, MEPCE, ZNF768, BHLHE41, TNFSF18, BACH1, ELP1,
ZNF286A, PRDM9, HOXD10, MSC, NR1I2, ZNF407, SUPT6H, TRNP1, MED24, KLF7, ZNF136, ADNP2, PYGO1, ZNF558, HOXC6, TEAD2, WNT8A, WWTR1, NCK1, ANKRD49, MLXIPL, ID2, ZNF227, FOSL1, EPO,
EBF2, DVL2, ZNF512, ZNF22, KLF9, GDF5, ZNF280D, SAP18, NR4A3, ZNF579, POU5F1, THRA, CAMTA2, ZNF471, RALGAPA1, ZNF222, HOXD11, MOSPD1, CARD14, ZNF174, ZNF276, ZNF266, MTERF2, NTF3, KDM3A,
STING1, TRPS1, PITX1, ZNF684, PAX4, UXT, GRHL3, MEAF6, ARID5A, ZBTB2, ZNF581, DOT1L, RELB, AGO2, MEOX1, CASK, ATAD2B, NOTCH4, MIXL1, ZBTB7A, CCNL2, SND1, ZNF93, NEUROD1, CDK8,
EN1, PARP1, COMMD4, HEYL, RIGI, ZNF286B, PPP3CB, ZNF90, HOXA3, NOD2, ZNF497, TRIM40, ING2, TIMELESS, MXD3, MYBL2, SP1, HIP1, CUL2, FOXD1, CTDSP1, FOXL1, ZSCAN18, ICAM1, RBCK1,
DMRT3, FOXG1, SSBP3, GLI3, PIAS2, GTF2H3, OSM, NFXL1, DNMT1, MSX2, LIMS1, MNDA, PFDN1, TRIB1, GPBP1, NFKBIZ, SP7, FOSL2, ZNF76, ZNF850, FHIT, ESRRB, BTF3, GRHL1, HTATSF1,
MTERF1, PLAGL1, BCL3, SAP25, ZNF92, SATB1, PPP2R1A, CRY1, ELP2, EMSY, FEZF2, NR6A1, PCNA, ZNF689, ZNF547, MXD1, CENPU, RPS14, BCL9L, CCNH, ID1, ARID1B, PEX2, EN2, HAS3,
VGLL3, NKX2-6, SIRT2, BATF3, UTP15, ARNT2, ATN1, MID2, CCN1, VHL, WWC3, NCOA7, CAPRIN2, ZNF750, ZNF358, CRK, ZNF155, UBE2D1, MIER2, DUX4L4, FOXE3, SUPT5H, HSF5, SOX5, ERG,
RFX6, PCBD1, ZNF470, RIPK1, PUS1, ZNF823, ZBTB41, ZNF587, SALL3, IL10, NLRP3, CELSR2, ZNF521, ZNF774, HOXA7, TCEA1, MDM4, HLTF, HNRNPA2B1, PINK1, TP53BP1, CHURC1, CHCHD3, AKAP17A, PROX1,
BCLAF1, KDM1B, LPIN3, CEBPE, PBRM1, ZNF771, FOXH1, LEUTX, ZNF680, ZNF264, TBPL2, RGS14, BAZ2B, RRP8, TADA3, RLF, GATA5, SP8, USF1, TOP2A, CREB3L4, DDX41, TAF1C, RBM39, RUNX3,
HMGA1, LMO1, H2AZ1, PA2G4, CTNNB1, FOXQ1, PTTG1, ZNF695, DNMT3A, SUMO1, INO80D, HJV, GAS7, GTF2B, OTX2, ZNF513, RIOX1, MYCBP2, APEX1, NFIB, MAML1, IGF2, VPS36, ZFYVE16, CARM1,
CBX7, MDFI, ETV6, KAT2B, HOXB2, ZHX2, IRF2BPL, JUN, OGT, TLX3, BAMBI, ZNF517, KLF4, EGR4, ADIPOQ, HMGB2, CD36, ZNF677, CXCL10, STAT4, HRG, CUX2, SPAG8, ZNF488, SUV39H1,
NFATC1, PPP1R13L, TASP1, ASH2L, ZNF844, SFMBT1, FUBP3, NKX2-2, FOXD4L1, ZNF785, SNF8, ZNF574, ZNF554, ZNF7, BRCA2, FOXB2, TRIM26, RPTOR, ITGB3BP, CIPC, SP140, WBP2, ZNF718, RBBP7, PTCH1,
CENPK, UCHL5, CC2D1A, CACTIN, ATF2, ICE1, ZNF175, ZNF705G, FSTL1, ZNF519, RNF141, CRLF3, DRD3, FGFR3, ZNF417, ZNF534, TBX5, IFNAR2, KDM5C, EGF, ZFHX3, DHFR, BRF1, ZFP41, FOXC2,
ARHGEF2, DDR2, TNF, HES6, ZSCAN5B, DRAP1, ZNF430, SAP30L, ZNF747, LHX3, IRF9, IRF4, FOXP4, BMP5, FADD, SERTAD3, RHOXF2B, STAT5B, ZNF148, CFLAR, ZNF30, CNOT1, SALL2, DHX33, EPC2,
PPP3R1, LITAF, TAF4B, ELF3, ZFP90, PLK1, TCF15, TXN, TGIF1, NEO1, TBX1, TEFM, SIM1, ZNF778, PNRC2, SP9, GTF2E2, MBD3L3, CAVIN1, MNT, ZKSCAN5, TAF10, PRKD1, SETD6, MAPK11,
UBE2L3, SP2, SLTM, ALKBH4, SETD7, L3MBTL1, DCAF1, SRSF10, DEAF1, LRP5, CIART, NEDD4L, SREBF2, CYLD, ATXN3L, KMT2D, BRMS1L, ZNF564, RNF25, FEV, HSPA5, MED22, TRIM5, GRM5, ONECUT2,
CDK5, TBX22, ZNF292, HDAC10, ZNF3, PLPP3, ZNF524, SOX9, USP13, ARID5B, BMP8B, ZNF510, ZNF571, NAB2, ZBTB42, CTNND2, CHD4, ZNF646, ZNF226, CCAR1, POU5F1B, YBX3, MED12, ZNF138, GLIS2,
CDC73, PARK7, FOXB1, GSK3B, EGR2, CIITA, GTF2F2, POU2F1, SIGIRR, MED11, HOXC4, ZNF611, XRCC5, FSTL3, CEBPD, HMGB3, CSRNP3, POU5F2, CHD2, KLF17, RBMXL1, WNT5A, NELFE, MYBL1, MED31,
ZSCAN4, ID4, ZEB1, TRIM16, NR1H4, CDK13, COMMD1, TBR1, POU4F2, HNF4G, ZNF445, NKX6-1, ZSCAN23, TSHZ3, MITF, SIN3A, CDX4, NOCT, ELK1, ABHD14B, GLIS1, TFE3, ZNF479, ZNF205, PPM1A,
NKX6-2, AFF3, ING4, CAND2, FOXL2, PIAS3, LRP8, PLAC8, ARID3A, MET, ZNF397, HSF4, RAD21, IL31RA, TRIM25, PRMT8, ENO1, ZNF668, PPARG, IFNL1, ZGPAT, RNF168, NFATC4, HLF, CBX8,
ZNF275, ZNF630, SHH, LBX2, FGF2, ZNF620, MED10, KMT2C, TNFSF4, DAP, ZNF880, ZP3, E2F6, TP63, ZNF836, HDAC7, TDG, ZNF91, ZNF79, DNAJC17, ZXDA, PPP3CA, COPS5, MXD4, CC2D1B,
RITA1, ZNF765, DLX6, RNF41, MICAL2, NRG1, ZBTB47, MAF, GLI4, SSX1, NLRC4, NFATC3, ZSCAN26, TRIM33, MSTN, ZKSCAN1, GAL, GALR1, SOST, PERM1, VPS25, SLC9A1, NONO, ZNF423, CCNT1,
ZNF333, NAA16, GATAD2B, VEZF1, PHF19, AAMDC, TARDBP, TTC21B, TFAP2D, NFKBIB, BCL2L12, ZNF585A, POMC, HOXD4, FLNA, LANCL2, HOXC13, ZNF420, LEF1, NR1D2, ALX1, ETV1, ZNF326, SCML1, TAX1BP1,
CKAP2, SEMA4D, HELT, E2F7, TCF7, CREB3L3, ING5, ZNF681, NKX2-1, OSR2, ZNF605, PKHD1, GTF3A, BMP6, ZNF696, CCNA1, RCOR2, ZNF26, ZNF658, VGLL2, ZNF662, ZFP69B, DMTF1, SOX4, CAMK4,
SNIP1, ETS1, PHF11, IRX3, SUZ12, HMGXB4, FOXA1, BTAF1, ASCL1, RPRD1A, EHMT2, BMPR1B, ZFP36L2, ACVR2B, TCEA3, ZNF572, ARRB1, MAPK15, RGMB, CBX1, ATOH8, NOD1, SUPT7L, MYF5, FOXC1,
ZNF705D, MKX, HOXC8, PITX2, MT3, DDN, ZMIZ2, ZNF19, ATMIN, MED16, NRIP1, TGIF2LX, RFC1, ZNF813, PPP1R15A, ZNF556, MAP3K9, TLE2, MAVS, NR1D1, ZNF234, ZNF506, ETV7, APBB2, BMP7,
ATF4, ZNF254, ZNF169, PIAS4, NPAT, APOBEC1, CDX2, ZNF740, RBL2, SMYD1, ZNF710, SIRT7, TYMS, ZNF599, LRRFIP1, EZH2, TESC, DLL4, DPY30, NEDD4, CDK5RAP2, TFAP2B, CD28, ZNF408, ZNF34,
ZNF446, RBPMS, GLRX2, PRKN, ZNF296, TP53INP2, ZNF589, HINFP, BUD31, PURA, ZNF721, FOXI3, GTF2A1L, TFPT, EPC1, MED15, TSHZ2, DACH1, ZNF772, ZNF318, YWHAQ, ZNF280B, EPAS1, ADAM8, SNAPC4,
PRAMEF17, MED28, RBM15, RHOQ, FLI1, TRAPPC2, BACH2, IFT57, UBN2, ZNF780B, PIK3R1, TAF7, KCTD1, ZNF460, RNF8, ZNF195, JUND, ACTR5, DUSP26, EYA2, ZNF726, AEBP1, DEPDC1, NCOA2, MAMSTR,
MAF1, SPIC, MED23, YY1AP1, LHX2, FRYL, SMAD6, NFKBID, RFX4, IL16, CREBRF, NEK4, PRKCZ, SMARCD3, ZBED3, SSX3, TAF9, CREB1, ZNF697, SIRT1, ZNF45, SIRT5, ATF7IP, PSRC1, ZNF133,
DGKQ, ELAVL2, TBXT, ZNF114, VEGFA, ZNF846, PPARD, PDPK1, DPF3, SMARCA2, FZD6, NPAS2, ZBTB8B, STAT1, MTA1, PAX3, FST, CYTL1, OVOL1, TFDP2, CEBPA, TICAM1, ITGA6, HES3, USP2,
KLF13, TCF7L1, NRBF2, ZNF32, SIX1, SMARCA4, TRAK2, ATF6B, PELP1, PAXIP1, NLRC5, ZNF654, DEDD, KDM1A, NEUROD2, CHRDL1, SACK1G, BCORL1, RORC, RELA, TAB2, LILRB1, AHR, ZNF394, ELOA,
JAK2, CDK11A, GABPB1, ZFP92, NR2F2, ZNF891, ZNF213, MEF2A, ZNF440, PRR13, TCF4, ELF1, IL1B, ZFP1, PHF5A, MBD2, AFF4, IKBKB, ZNF585B, NUP62, FOXI2, ZSCAN1, GRHL2, AKIRIN2, ZNF334,
PHOX2B, ZNF655, CENPF, ANHX, ZNF491, TNFRSF1A, HOXD13, SUV39H2, PADI4, ZIC2, ZNF507, TBL1Y, MGA, MED20, TADA1, MYOCD, HOXD1, ZNF419, NACA, PTHLH, ZNF281, SETD3, KAT7, NR1H3, ZNF808,
TIRAP, ZNF154, ZNF676, ZNF17, FOXA3, IKZF3, ZNF454, MBD3L1, PCGF6, FOXP1, NKRF, GRIP1, TRIM24, YBX1, EDA2R, TOX4, FGF9, HIVEP2, ZSCAN22, TCF3, SMURF1, HOXB5, SAP30, FHOD1, DMRT2,
HNRNPK, TAF1B, WWC1, COMMD10, ZNF562, ZMYM2, ZNF600, ZNF529, EYA4, CDT1, LMO3, ERCC6, ZNF716, MLLT6, PTPN14, SMARCE1, PLSCR1, MSL3, NELFA, E2F2, PHF1, ZNF384, TGS1, ZNF486, CDK2,
ZNF671, AKNA, E2F8, AGT, MYBBP1A, TAL1, MAPRE3, SOX7, PAX9, KDM6B, TRIM15, HDAC8, CBFA2T3, ZBTB9, EMX2, TRADD, PCID2, SET, ERCC3, ACVR1B, WNT11, TWIST2, ZBTB39, YWHAB, TNNI2,
GATA4, WNT2, PGBD1, MSRB2, AR, IFNA2, RUNX2, TAF15, DSG4, ZNF580, CD86, S100A1, DMAP1, ZNF124, COMMD3, ZNF560, ETV3L, TAF2, FOXI1, NSD1, TLR3, NODAL, DUSP22, ZIC1, ZNF787,
MAPK1, ZNF566, KRABD5, NPAS1, HCK, NFYA, ATXN7, EDN1, TAF7L, ZBTB20, ALK, ING3, BRCA1, CDKN1B, KDM5A, ZNF107, USP51, SUDS3, NAA15, CBL, ASCL3, PRDM10, CTH, ZNF511, GDNF,
TSC22D2, PTOV1, PRRX2, RET, CALCOCO1, SLC2A4RG, HIF1AN, ZNF207, HMBOX1, ZNF670, SMARCD1, TAB1, KLHL31, ZNF449, HMOX1, HBE1, NR4A1, ZNF584, ANKRD30A, ZBTB3, CHAF1B, CAND1, ITGA8, DLX5, ZNF552,
BARHL2, ELOF1, PAX1, ZNF398, MAGEA1, ELK3, SAP30BP, LHX1, TEF, AHI1, ZIC3, DMBX1, ZNF33A, MED8, ZNF473, ZBTB12, ZNF518A, ARRB2, MZF1, LBH, ZNF366, ZNF792, PHTF1, RAX2, EHF,
ABLIM2, GATA2, MAPK10, ZNF594, GCLC, RXRG, PDE2A, SLC26A3, ZNF75A, EID2B, RLIM, ASCC3, PSMD10, MDM2, TOX2, IFI27, GREM2, MED25, CCND1, PRMT3, CASZ1, TAF1L, GLO1, VPS72, GTF2E1,
CSNK2A1, ZSCAN5A, BMPR2, STAT3, MYF6, MTF1, SETD2, USP21, ESR2, PNRC1, LUM, DDX20, BTG1, PLA2G1B, PRKD2, IKZF4, ASH1L, HEATR1, EID2, NR2C1, DPF2, AHRR, ENG, ING1, BMP8A,
MAPK9, BLZF1, ZBTB21, GNL3, HIVEP3, DCAF6, MAP3K10, IL17A, TGFB3, ZNF674, NR0B1, LIF, ZNF493, DAB2IP, ZFP36L1, BAZ1B, COL1A1, TLE6, PRDM1, FOXN1, CDH13, ZFHX2, ZNF664, GDF9, MIER3,
FOXD4, RPS6KA5, ZNF837, BTG2, KDM5B, CDC6, TFB1M, ZNF112, ZNF687, ITGB1BP1, SKAP1, MED7, KDM3B, FZD7, EYA3, S100A12, SIX2, ZNF85, RFXANK, JUNB, ZNF197, HMX3, TMEM229A, ZNF211, MLLT1,
CALR, POU4F3, DVL1, BHLHE23, TCP10L, LDB1, MYSM1, BRMS1, ZNF829, MDFIC, ECD, SMAD5, RXRB, ZNF781, UBE2I, ATOH7, NEUROG1, ZNF485, HIPK3, CAVIN4, RBBP4, THAP1, ZNF44, TRIM11, TCF21,
MCF2L, FGFR2, ZNF518B, PRAMEF15, ZNF736, ZNF98, PATZ1, YWHAH, HNF1A, SETDB1, PHF21A, MAFA, ZNF649, CTNND1, DMRTC2, VSIR, IL26, MAPK12, H1-5, FOXN3, FBXO5, ZNF141, BEX1, INO80, ATXN1,
POGK, ETV4, SOX21, JAG1, EREG, ZIK1, NEUROG3, ZNF480, XPO1, CDH1, BRWD3, TSC22D3, ZBTB25, ZNF573, RORA, ZNF180, GMCL1, USF2, TWSG1, CYP1B1, LMO2, ZNF532, HOXA5, ZFP82, ANKRA2,
USP47, TAF6L, ZNF805, ZNF16, ZFP3, AKT1, LBX1, DDRGK1, GLI2, CBX4, ATF3, LDB2, COPS2, BPTF, ZNF250, ZNF12, SPIB, ZNF621, NTRK3, MDK, RB1CC1, HOXC5, DYRK1B, CDON, HDAC9,
PTGIS, SOX18, ITCH, KMT5C, TCEAL5, NEUROG2, RELN, FASLG, TFAP2E, SAMD11, MED4, APBB3, ATP1B4, GBX1, ZNF25, AGRN, BATF, ZNF692, ERN2, BHLHA9, CHP1, FZD2, NOC2L, MYRF, IRX5,
TSC2, HR, NKX2-8, HOXB8, ARID3B, ZFP69, PRMT5, KPNA6, YY2, HNRNPDL, SOX11, AIRE, SAP130, TBK1, FGFR1, LHX6, RWDD3, NFIC, DACH2, WNT6, ARHGAP22, PARP14, PGR, EWSR1, SCRT2,
MMS19, ZNF786, CEBPG, CNOT10, PAX8, HOXA4, NDUFA13, CD38, IL1A, GATA6, IKZF5, RNF6, ZNF263, ZNF221, CBX6, SPATA24, ELF4, ZNF184, TFAM, TBX19, ABLIM1, NFKBIL1, PSMD9, MRGBP, ETS2,
PRAMEF2, HOXD12, SFMBT2, OLIG2, TBX4, RAN, KCNIP3, HSBP1, FER, ZNHIT3, TFEC, NPM1, LMX1A, PPM1F, LIN28B, ZSCAN31, GBX2, CREB3L1, SNAI2, MBD3, HAX1, SATB2, IL5, TSC22D4, AGER,
UTF1, DPF1, MAML3, ZNF582, DDX3X, IL11, ELL3, HES4, ZNF383, WNT10B, WDR5, CEBPB, ZNF101, POLR3C, E2F3, MAP2K6, TULP4, MOV10, DDX17, MTF2, DDX54, PQBP1, TMPO, INSR, IGF1R,
LEP, CARHSP1, FGF4, GLMP, PHTF2, NCOA5, PHF2, SRFBP1, HES2, TP73, PLK3, SOX6, EMX1, TFIP11, RAB7B, SKI, SGF29, PRKAA2, LMO4, OTUD7B, GRIN1, KMT2B, HABP4, TAB3, KLF16,
ZNF557, TIAL1, FZD8, CRY2, PPP1R12A, VGLL1, TRIM27, ZNF121, ID3, GCM1, ZNF329, ZXDB, ZNF404, ZNF274, KMT2E, THRSP, USP22, PRKAR1A, PBXIP1, ZNF784, ZNF682, LTF, NOTO, PDCD4, THOC1,
RASD1, HELZ2, URI1, MAZ, HOMEZ, EVX1, CENPB, ZNF512B, TBL1X, RXRA, ZNF789, PER2, ZNF33B, KLF15, PREB, DPPA2, TADA2A, ZBTB6, CREB5, INSM1, ZNF335, FOXA2, SFRP1, EEF1A1, ZNF592,
SRA1, DR1, POU6F2, CMKLR1, ZSCAN29, BRD9, BRD4, FOXD3, ZNF236, TCEANC, DDX5, E2F1, DLX2, HOXB3, SOX13, TAF12, SMARCAD1, ZNF672, NOTCH3, FAM120B, MEIS3, MAP2K5, LIMD1, CCNC, SRSF1,
IRX4, TFAP4, GTF2H4, TMEM100, PML, CITED4, FZD4, NTRK1, ZNF320, FOXD4L5, DUXA, TEAD1, MED29, PBX2, TUT4, SP110, IFNB1, ELOB, ZBTB24, ATAD2, MAP2K3, KDM4C, HOXA13, CGGBP1, JMY,
TRIM31, FOXS1, GSK3A, CCNA2, TLX1, SREBF1, IFNG, IRF2BP2, ABRA, MEF2C, SETD1B, ORC1, ZNF70, PITX3, ASF1A, GTF2A1, TNIP1, FUBP1, ZNF699, RBPJ, L3MBTL3, HOXB4, FHL5, HOXA10, VAX2,
PPIE, FLII, ZNF561, ZFY, MYB, SSU72, CHD6, NKAP, NAMPT, FIZ1, NOTCH1, ZNF18, YAF2, POU3F2, REXO4, MAP2K1, PPARGC1B, MACROH2A2, ZBTB35, TULP3, HIF1A, FADS1, IL4, CAMTA1, ZNF555,
TEAD4, ZNF239, NPNT, EBF1, LRIF1, BMP2, SUPT16H, SLC30A9, ENY2, BIRC2, ZNF563, RARA, ZCCHC12, NKX1-2, HIPK2, CNBP, ZBTB17, DAXX, ANXA4, TAF5, NR5A2, EGFR, SSX7, RUVBL2, HP1BP3,
POU2F3, RHOG, ZBTB11, SLC11A1, HDGF, FOXN4, BSX, TCEAL1, HMG20A, DAPK3, ZNF219, TBX2, MACROH2A1, MYOD1, DKK3, NR3C1, PPARA, MSX1, IKZF1, ZFP28, ZNF665, RPS6KA1, BBS7, MED9, TNIP2,
ZNF669, RASL11A, MRTFA, ZNF273, EP300, ZNF791, LYL1, RTF1, USP7, ZNF551, TRIM32, ZC3H12A, DBP, EGR3, CTCFL, ZNF134, BCL10, SNAI3, PBX1, ZNF652, TCEA2, HES1, ZIC5, KHDRBS2, ESR1,
BRD2, BRPF1, SERTAD1, SETDB2, MLIP, ACTR8, SCAND1, ZBTB16, IRF1, PLA2G10, HDAC5, PAWR, IRF8, SKOR1, HYAL2, BCOR, NFIL3, TAF3, UBB, PRDM15, MYT1L, OLIG3, CHD8, SMO, EID3,
ZNF28, TP53, ZNF761, ELOA3BP, FOXD2, IL33, CIAO3, BZW1, ACTL6B, ZNF337, CNOT9, COMMD9, CCDC62, TSPYL2, ZNF546, BAZ1A, ZBTB1, ZNF425, PCGF3, SP6, ZNF182, CREM, FERD3L, SOX1, ZNF235,
TBPL1, XRN2, TXLNG, CDKN1C, ACVR2A, SMYD3, BHLHE22, BAHD1, STAT5A, ZNF777, ZNF385A, ZBTB33, ZMIZ1, ZSCAN32, CIRSR, MTERF3, GSX1, HOXB6, ZNF624, GSC, ABL1, SRRT, NANOG, EGLN1, C14orf39,
GTF2IRD2B, ELL2, ADRB2, XBP1, MLLT10, TAF8, HOXB7, SMAD3, ZEB2, KLF6, TBX15, DAB2, INHBA, ISL2, ZNF577, PF4, NOG, JADE1, NCOA1, SETX, JUP, ARID3C, GPBP1L1, PKN1, MECOM,
KMT5A, MAEL, PRKCQ, NUFIP1, ZNF451, HOXD9, POU4F1, MC1R, HOXC10, ZNF606, STK36, TGFBR3, FAM170A, ZNF619, DRGX, F2R, DMRTA1, ZNF146, PRDM6, LRP6, NIF3L1, SNAPC3, ZNF414, FOXM1, RBBP8,
RNF31, EDA, RTRAF, IHH, FOXJ3, SMAD2, GLI1, ZFPL1, TRIM37, ZNF319, EDNRB, MED26, HEXIM2, RCBTB1, APBB1, TERT, HOXA6, ZNF37A, FGF10, IGHMBP2, GABPA, ZNF444, PRMT2, CRABP2, LZTS1,
SMYD2, SFRP5, ZNF644, PER1, TET3, FOXF2, UBE2N, ZNF322, ZRANB2, TFDP3, PRMT7, TMF1, PARP15, NR2E1, MYCN, KAT5, CREB3, MTOR, ADCYAP1, NCK2, TAF4, GATA1, TNFAIP3, ARHGAP35, TNRC18,
ANKRD1, ZNF616, IKZF2, HOXB9, ZNF232, EFCAB6, POU1F1, EED, CHD1, UBN1, ZNF490, TENM1, ZNF514, NHLH2, CDKN2B, ZNF835, ZNF816, SNAPC5, PHF8, SFSWAP, NUCLEOLIN, ZNF575, PAX6, WFS1, WASL,
RFX5, NFE4, TBX3, HEY2, ACOD1, NR2F6, SKIL, ZNF653, GATA3, RCOR1, MACC1, ZNF701, ZBTB7B, ZNF641, NLRP12, GCM2, CAPN15, HBZ, DLX3, APP, PPP2CA, TSFM, NKX2-3, ZNF576, IL17F,
NPAS3, ZBTB32, TRAF6, ELOA3DP, ZNF345, TCF19, N4BP2L2, YEATS4, TOX, HAND2, TSSK4, PBX4, RHOXF1, TRERF1, ZNF841, SMAD4, SNAPC2, SAFB2, PDLIM1, SBNO1, ZNF773, ZBTB18, HMGB1, CDCA7L, SKIC8,
TLE1, ASCL4, TCEAL8, ARID1A, ELP3, SP4, BARHL1, BRWD1, MYH6, AFAP1L2, ZNF24, WNT3A, TNFSF8, ZNF117, PAX7, ZNF875, LMCD1, MLX, INPP5K, SIRT4, VDR, DRD2, ORC2, DDI2, MTA2,
UBE2D2, PIAS1, GREM1, RGCC, TRIM52, ZNF469, NKX2-5, PKD2, IRAK1BP1, BDP1, ZNF638, MYNN, ZBTB5, EPCAM, BRF2, TNKS, ZFP64, ZNF224, TCEAL7, ZNF74, GZF1, C1QBP, ETV2, KRABD1, CHP2,
GAS6, ZNF764, ZNF439, WNT7A, NR4A2, PCBD2, RARG, ZNF429, ZNF775, ZNF343, PIR, ZKSCAN4, ZNF253, DUX1, FSHB, SFRP2, POU3F1, EAF2, ZNF461, HIC2, RNASEL, ERBB2, MED18, ZNF442, KEAP1,
TCF20, ZNHIT1, MCTS1, MAFG, LOXL3, ZNF860, TBL1XR1, TBX21, CD3D, TOPORS, IGF1, MYDGF, USP9Y, PUF60, BEND6, MAX, FZD1, ZMYND11, MED13, SRC, MBD3L4, LIN54, HES5, NDN, SFPQ,
PYDC1, SCML2, HMGB4, TFAP2C, ZNF623, FOSB, SLC39A5, COMMD7, IL2, NR2F1, CA9, NFATC2IP, MEGF8, PFDN5, TAF5L, SPI1, IRX1, ZNF530, RIOX2, ZHX1, KDM4B, NHLH1, MAFB, IRX2, EBF4,
ILK, ZNF770, FOXK2, MEN1, ESRRA, NCOA3, ZNF878, ZNF100, MALT1, NSD2, HOXA2, JAZF1, GCFC2, PAX2, TWIST1, MED14, NSD3, CLU, MBTPS2, IKBKG, YLPM1, S100A8, ZNF827, HFE, CIB1,
ZNF14, HMGA2, ZNF251, CDX1, TRAF5, ZNF395, RBX1, FOXO4, DDX1, GDF2, DNAJC2, BASP1, SMAD1, HEXIM1, ZNF821, INO80E, MISO1, TGFB1I1, ZNF212, UIMC1, VSX2, CNOT7, ZFP30, ZNF225, ZNF814,
AIM2, AJUBA, BCAS3, NDP, ZNF727, GDF6, HMX2, ZNF304, MNAT1, PAXBP1, XRCC6, ZNF596, PCGF1, DMRT1, ZNF735, CSRNP2, HDAC6, PKN2, NOTCH2, POU3F4, MLLT11, REST, MUC1, PPID, FGF8,
SMAD7, TBP, SIX3, ARF4, ATXN7L3, GTF2H5, MYCL, HOPX, TNFRSF4, RFX8, ZNF541, SNCA, EFEMP1, LGR4, STAT2, MED27, CITED1, ZNF256, JMJD1C, CNOT6, ZHX3, IL6, NFKB1, FOXE1, ST18,
TCERG1, MAP3K2, PHF10, HMGN5, CBFA2T2, ZNF496, PRKCB, FOXO3, TBX6, MYPOP, CTCF, HAND1, ZSCAN20, ISX, NELFB, ZNF516, GFI1B, ZNF285, SCAI, EYA1, NOBOX, CDK5R1, ZNF711, IFNK, MAD2L2,
PRDM12, PROP1, UBC, IFI16, ZNF324, BARX1, RGMA, FEZF1, ZNF565, EDF1, SGK1, BRIP1, TCF24, ZNF135, CD40, MAP3K13, ITGB2, KRABD2, ACTL6A, BHLHA15, BCL11A, NEUROD4, NKX3-1, RPS27A, PKNOX2,
CREG1, TBX18, PRAMEF16, TGIF2LY, SP5, HOXD8, GON4L, FABP4, KDM4D, COPRS, MYCBP, BLM, PPRC1, RIPPLY1, CCNT2, NFAT5, KMT5B, ZMYND15, ZNF862, LRPPRC, THRB, RERE, GATAD2A, GSX2, ZKSCAN2,
CD80, ZNF613, TRAF2, ZNF462, HIC1, RYR2, LPXN, ZNF587B, DPRX, PAF1, ABCG1, CCNK, P2RY1, PRDM7, NIPBL, KLF8, THAP11, SBNO2, CCDC59, NACC2, BMP4, ASCC1, PROX2, PRDM14, MTDH,
ELP6, HDAC2, BCL11B, FOXJ2, CBY1, CAMKK2, ZNF567, ACAD8, LIN28A, ZNF20, MAGED1, WWP2, KANK2, ELANE, CAPN3, EAPP, MED6, KLF10, SS18, ZNF215, PRMT6, KDM2B, BNC1, ARGLU1, AURKB,
NFRKB, BLOC1S2, RPS6KA3, ZNF75D, RHOXF2, KLF12, RNF20, ATF5, ZNF84, SLC40A1, SETSIP, TGFBRAP1, ZNF362, ZNF648, PRAMEF6, ZNF287, FOXO1, ZFP36, PLCB1, HHEX, TNP1, TRIM62, ZNF347, ZNF441, CDYL,
MED21, TRIM8, LOXL2, ZNF865, UBTF, PSIP1, FOXD4L4, HOXD3, TEAD3, MEF2D, S100A9, PHF6, ZNF467, POLR2K, IL25, OGG1, TCF25, NFE2, RNF4, ZNF23, GALR3, IFT74, CAMK2A, CHEK1, ZNF416,
GMNN, CCNL1, SNAI1, ANXA3, SUPT3H, ZNF233, ZNF708, ZNF543, EOMES, ZNF214, TPR, PTGES2, KDM8, NCOA6, ZNF492, TRIM38, ATF7IP2, CDK1, ZNF223, INSM2, SHOX, WAC, PRICKLE1, CRTC1, HSPA8,
ZNF626, KDM4E, NFKB2, TRIM34, ARHGEF11, SRCAP, CNOT6L, PRDM2, ASCC2, TRIM13, BARX2, BRD3, NKX6-3, ZNF714, ZNF143, DYNLL1, TRAF7, TRAF1, SARNP, ZNF283, MRTFB, DLX1, ZNF728, SALL4, RNF2,
GMEB2, TAF1A, ZBTB40, NLRC3, ZNF140, STAT6, ZSCAN30, ZFAT, CSF3, PHB1, TRIM14, NFYB, CDK12, ZBTB14, ZNF559, COMMD6, FOXR1, FNIP2, KAT6A, IGBP1, COMMD8, IRAK2, MED17, ZNF41, KDM2A,
VGLL4, ERC1, TCF12, PHB2, CDCA7, CHD3, HOXA1, PDGFB, LCOR, RFX3, ZGLP1, CDK9, AGTR2, ZNF324B, ZNF367, NACC1, FOXR2, SSBP2, ZNF132, KHSRP, SERPINE1, PSEN1, CTBP2, EFNA1, TRIB3,
ELF5, TLR2, PCGF5, VIPAS39, WDR77, CAMK1, TERF2IP, HEXB, SRF, ASXL1, RBL1, SUPT4H1, ERF, TRRAP, SOX3, THAP7, PEX14, TFDP1, TCEAL3, ZNF683, PTF1A, ZBTB48, SALL1, KLF1, ZNF267,
ECSIT, ZNF569, SOX8, SLIRP, REL, DBX1, MLXIP, RPL6, SMARCC2, NFIX, GSC2, EIF2AK2, PPARGC1A, WWP1, ZNF80, NFATC2, ARNT, ARID4B, TFAP2A, IWS1, CIAO1, CASP8AP2, UNCX, ZNF812P, ZNF527,
ZNF350, ZPR1, ZNF879, ZFP37, SENP1, CSRP3, GTF2I, TGFBR1, BMP10, ONECUT3, GTF2F1, ZNF586, DVL3, ZNF280C, PBX3, INS, HNRNPUL1, PNN, EEF1D, MAPK14, POLR2L, ZNF780A, PRKDC, UBP1, SIN3B,
BUD23, PRRX1, ZNF568, ERBB4, MAPK13, FBXW7, TAF11, SMAD9, TET2, RRN3, POFUT1, TRAK1, ZNF268, SP3, TNFRSF11A, ATP2B4, ANKRD33, CBX5, FOXD4L3, ASF1B, SCGB1A1, VLDLR, RYBP, MMP14, CREBBP,
ARGFX, ZNF615, SOX17, ZNF667, MCIDAS, ZNF382, HIPK1, CHD5, GPER1, ZNF703, KAT2A, NPAS4, ZNF391, EIF2A, ILF2, PYCARD, EPHA5, NOSTRIN, CDKN2A, L3MBTL4, ZNF431, ZNF230, DHX36, TARBP1, ZFP57,
SAMD4B, NRARP, BCL6B, PCGF2, ZNF660, DNMT3L, ZNF679

Gene list: regulation of transcription, dna-templated
Any process that modulates the frequency, rate or extent of cellular DNA-templated transcription. (Gene Ontology, GO_0006355)
Link: http://amigo.geneontology.org/amigo/term/GO:0006355
